# peripheral vascular disease

Organism: Mus musculus
Source: Alliance of Genome Resources disease annotations
Evidence codes: IEA electronic annotation

A vascular disease that is characterized by obstruction of vessels not within the coronary, aortic arch vasculature, or brain.

Associated genes (11):
- Adm (adrenomedullin): marker via orthology, IEA based on ADM (Hsa)
- Apoh (apolipoprotein H): implicated via orthology, IEA based on APOH (Hsa)
- Mbl2 (mannose-binding lectin (protein C) 2): implicated via orthology, IEA based on MBL2 (Hsa)
- Mstn (myostatin): marker via orthology, IEA based on Mstn (Rno)
- Sell (selectin, lymphocyte): implicated via orthology, IEA based on Sell (Rno)
- Lipc (lipase C, hepatic type): implicated via orthology, IEA based on LIPC (Hsa)
- Il6 (interleukin 6): implicated via orthology, IEA based on IL6 (Hsa)
- Hfe (homeostatic iron regulator): implicated via orthology, IEA based on HFE (Hsa)
- Tnfrsf11b (tumor necrosis factor receptor superfamily, member 11b (osteoprotegerin)): marker via orthology, IEA based on TNFRSF11B (Hsa)
- Cst3 (cystatin C): marker via orthology, IEA based on CST3 (Hsa)
- Fas (Fas cell surface death receptor): marker via orthology, IEA based on FAS (Hsa)

Further genes annotated to more specific terms (253):
Mmp2, Akt1, H2-Q7, Bmp10, Gapdhrt2, Enpp2, Pf4, Bdnf, Vtn, Nos3, Pten, Pik3ca, Il1a, Crhr1, Bax, Cat, Nos1, Ptpn1, Sgf29, Bik, H2-Q2, Ccl2, Ins1, Cdkal1, Plk4,
Itga4, Lta, Smad4, Angpt2, Gstt1, Itga2, Col6a3, Igf1r, Ace2, Sparc, Agt, Ppargc1a, Tnf, Nrp1, Glo1, Retn, Vegfa, Gh, Npy, B2m, Atm, Il1rn, Fgf2, Gstm3, Gstm1,
Eng, Hnrnpk, Serpine1, Bcl2, Trpa1, Npr3, Bdkrb1, Pnkp, Cd28, F7, Glul, Adrb3, Mfn2, Ocln, Col5a2, Trp73, Mthfr, Nos2, Mesp1, Vegfb, Gstm6, Icam1, Akr1b1, Acp1, Mmp9,
H2-D1, Itgam, H2-Q4, Gsr, Atg7, Hdac4, Hspa2, Acvrl1, H2-M2, Epo, Eln, Ang3, Il1b, Trem1, Vcam1, Uts2, Cenpc1, Hspa1l, Cd59b, Ang2, Tlr4, Sox18, Pon1, Npy2r, Cxcl10,
Aldh3b3, 9530026P05Rik, Angpt1, Bcor, F5, Ang4, Scn9a, Rbp4, Pik3r5, H2-Eb1, Xrcc1, Serpinf1, Cald1, Il2, Map3k8, Hspa1b, H2-Ab1, Sod1, Trp53, A2m, H2-M10.2, Crp, Aqp1, Aldh3b2, Cd34,
H2-M3, Keap1, Nutf2, Ccl12, Apoc3, Clu, Ep300, Kdm1a, Pparg, Dab2ip, Cxcl12, Edn1, P2ry12, Pcna, Aqp4, Vwf, Srsf6, Il10, H2-M10.1, Apoe, Ccn1, Fermt1, Ang5, Nr3c1, Cd59a,
Apoa4, H2-Q6, Kcnj10, Gc, Plat, H2-Q8, Kdr, Ifng, H2-L, Proc, Ang, Hgf, Ang6, Cfb, Hif1a, Crb1, Ucn, Pdgfb, Cyba, Cfhr4, Apob, Slit2, Cldn1, Ireb2, Elovl4,
Egfr, Cfh, Fbn1, Sod2, Hspa8, Hras, H2-Q1, Pdx1, Ggt1, Aoc3, Tgfb1, Ins2, Pgf, H2-Q10, Casp9, Becn1, Mir320, Flt1, H2-K1, Dll4, F13a1, Insr, Stn1, Il18, Vps26a,
Trp63, Mdm2, Mmp14, Cd40lg, Aldh3b1, Ace, Calu, Npy1r, Gpx1, Gp1ba, Ager, Sod3, Wfs1, Fuca1, Igf1, Il6ra, Gstm2, Pik3cg, Gch1, F2, Cd40, Timm44, Npy5r, Mre11a, Mysm1,
Coro1c, H2-Eb2, Fn1, Fasl, Mir423, Ccl5, Bak1, Gapdhrt, H2-M10.4, Gapdh, Gdf2, Thbs1, Ptk2b, Nppa, Ctss, Igfbp1, Ccn2, Itgb3, Atr, Ngf, Pdgfrb, Adipoq, Robo1, H2-T23, Casp3,
Vdr, F3, Nfe2l2

Identifier: DOID:341
Synonyms: peripheral angiopathies; peripheral angiopathy; peripheral vascular diseases
Parent terms: is a vascular disease
Child terms with annotated genes: peripheral artery disease (12); Raynaud disease (5); diabetic angiopathy (203); telangiectasis (37); thromboangiitis obliterans (18); mesenteric vascular occlusion (2); retinal vascular occlusion (20); renal artery disease (5); phlebitis (16); erythromelalgia (1); priapism (3)
